Organism: Mus musculus
Source: miEAA, MNDR precursor

microRNAs (16):
- mmu-let-7g
- mmu-let-7i
- mmu-mir-107
- mmu-mir-130a
- mmu-mir-146a
- mmu-mir-149
- mmu-mir-191
- mmu-mir-27a
- mmu-mir-27b
- mmu-mir-29a
- mmu-mir-30a
- mmu-mir-30b
- mmu-mir-338
- mmu-mir-341
- mmu-mir-34a
- mmu-mir-466i

microRNA set: Diabetic neuropathy
